Organism: Homo sapiens
Source: Harmonizome dataset GeneSigDB Published Gene Signatures
Set type: PubMedID
Association: gene-PubMedID associations by PubMedID of publication reporting gene signature
Measurement: association by data aggregation

Genes (490):
PALM2AKAP2, PTHLH, RAB18, PPM1A, CTSZ, NR5A1, UFD1, RPL7L1, ARID4A, CLCN3, ALG3, GSK3B, ANXA5, ENO1, BCAT1, RERG, IPO7, NFYC, NEU1, BTBD7, DBNL, TNFRSF12A, ACOX1, TBXT, IDH1,
PSAP, GSS, PSMD7, NFE2L2, BLVRB, SPATA13, DERL1, FADS1, RASSF1, ALDOA, NUPR1, SLC71A1, FNDC5, OSTF1, GLMN, NPPB, QARS, FASTKD4, RPP30, ALAS1, MRPL10, TEX2, EIF2B4, FDFT1, RAD23B,
PSMD8, CPNE3, EFHD1, HPS4, ATP6V0D1, POFUT2, AVPI1, ATP6V1B2, ANTXR2, ATF4, ABHD4, UCP2, ASAH1, HIP1, PFDN6, EEF1G, HLA-A, PKIG, ELOVL5, TAOK1, TRIM24, GNPNAT1, RABL3, OAZ3, CALU,
PAPOLA, YWHAG, BACE1, DMWD, EML2, RAD51B, BIRC6, ZBTB18, CAT, SGTB, HIPK2, CNIH1, VCP, MDH2, ERN1, AATF, WWTR1, WRNIP1, PSPH, FMNL2, NBR1, SLC38A2, LRRC27, MYO10, SUPT5H,
SCARB1, RIOK3, PHF1, USF2, PRKAR1A, TNFRSF19, MRPL52, GDI1, CACNA1D, PLEKHM1, RAB5A, PTTG1IP, CSTB, CTSB, NKX1-1, PDCD6, BZW1, AP1S2, INHA, LAMP2, PNPLA2, MFN1, SKIC2, PPP2CA, OSBPL6,
RHOU, GALE, GGPS1, KCTD4, DHPS, MRPL11, SRA1, DENR, IARS1, USP29, STARD13, APC, DERL2, DHRS1, WDFY3, MAP2K6, GTPBP2, SERPINB9, IGSF3, NDUFS8, TIMELESS, RPS6KA3, EVI5, SNAP91, ABHD2,
PPP1CB, TIMM8B, LRP2, TK2, RBM5, EXTL3, PAFAH1B1, MRPL15, PITRM1, FLNB, SPOP, TCN2, MC2R, PTP4A2, ZCCHC14, HSD17B12, PFKFB3, DDX27, GPKOW, PTBP3, XPO1, MTMR6, CNN1, ROBO1, VAPA,
PRELP, HS3ST1, MAP2K1, KLF4, TAX1BP1, CNNM2, HMOX1, PGM1, P3H3, PRKRA, MRPL27, MRPS6, LDLR, CISH, ALCAM, NFATC2IP, SH3BGRL2, RDX, LRP1, SDC1, SLC25A3, PPP1R15B, ADGRF5, PVR, EIF2S2,
CD9, SYT1, ODC1, XPR1, PRKCD, BFAR, TULP3, TRIB3, IZUMO1R, LRP10, PRKX, GLUL, MYO1E, NET1, MCL1, AVEN, MKRN1, MCM10, DNAJB9, ATP13A5, PHB1, USP6NL, CHRAC1, ATAD1, ARPC3,
NSF, KRTCAP2, ESD, TES, HDC, PRDM10, POLR2G, L3MBTL2, BLNK, DDX24, ZFR, KAT8, CCND2, AZI2, DNAJC11, APOA4, HMOX2, UBQLN1, LRRC17, SS18, MTHFD2, PCSK5, COMTD1, TPD52, NFE2L1,
RBM12, BCL9, SERPINB1, LIMK1, BYSL, SPTLC1, PC, NRDC, ATPAF2, PRC1, LGMN, NDUFS2, GPRC5B, TTC1, ALDH9A1, SLC3A2, CAPG, VPS39, TMOD3, COL23A1, WHR1, GLA, PSMB7, SLC25A30, ALDOC,
TEX261, PKM, ASB1, KIF9, EVL, RGMB, CCT4, DOCK9, APOBEC1, CDK8, SSBP3, KAT7, ANXA7, B2M, CDC42SE2, AP3B1, PKP2, IDI1, DNMT3L, SNAPC1, RCHY1, MAP1LC3A, SERPINB6, ACSL3, EEA1,
TRIM8, LUC7L, SFN, ATP6V1H, MESP2, GFPT1, POR, MNAT1, CPEB4, CIAPIN1, KCMF1, P2RX4, JTB, ATP6V1E1, XPOT, NDUFB5, IRAK1, PANK3, GNAQ, ALAS2, FDXR, ELOVL6, SLC7A8, USP34, BMP2K,
BMAL1, EIF5, CFH, GOT1, CYP11A1, ATP6V0C, MRPS10, GBE1, NLK, TCF12, ATP11A, SNX10, FLCN, CAMK1D, SLC4A7, CREB3, SLC6A8, CBARP, MTDH, UBL3, STAM2, C1RL, CTTN, PCYOX1, FEM1B,
PROCR, BMP1, RGS12, PDCD4, PAK1IP1, TAFAZZIN, HSD3B1, EIPR1, TRIM6, IFRD1, SELENOK, RBM22, DLGAP4, AK4, DAG1, ANP32A, CNOT8, KCNIP1, PTP4A3, PTGES2, LUC7L2, GRHPR, PABPC1, SMOX, SLC25A17,
ETNK1, CDV3, CBX5, SCD5, TPK1, MDM2, FTL, RAB10, MAP1LC3B, SGPP1, ATRN, NT5C, TPM4, CERK, HACD2, TMEM25, CRCP, RAPGEF5, PRKAR2B, IGF2R, WARS1, TFRC, MVP, SRP14, EYA3,
PHF3, KCNMB2, THOP1, PGRMC1, SDCBP, STAR, ACBD3, GTPBP4, SYCP3, POLR3F, HIPK1, IER3, WWP1, SPP1, SLC25A1, USP9X, JADE1, ATP6V0B, RSBN1, PLPP3, MAN2A1, PRUNE1, DHCR7, FBXW11, PYCARD,
ADAMTS4, RABGGTB, SLC25A19, PSMB5, GHITM, SAT1, MCFD2, MUS81, CRYBB3, OGDH, STX7, DNAJA3, ZFYVE21, RPL13A, HINT1, ELAC2, ZFTRAF1, SNX13, TNFRSF9, ACSL4, SH3D19, CTSL, RNF128, PYGL, UBA52,
TEKT2, ITPK1, RNF14, SDC3, SQLE, LSS, LGALS8, MRPL9, DTNBP1, LRBA, WSB1, ZNF639, ZNF25, PRKCSH, HSPB8, NDFIP2, DGKA, ATP7A, PPFIBP1, PDCD6IP, GDF3, PABPC4, RPS6KA1, DDX54, AGRN,
COX7B, TIRAP, CAMK2G, MSMO1, GNA13, PLAT, HMGCR, RDH11, GOLGA4, STAT3, LYPLA1, PTDSS2, CD44, HSPD1, ELP5

Gene list: 16484322-SuppTable1
Study: PMID:16484322
Link: http://genesigdb.org/genesigdb/signaturedetail.jsp?signatureId=16484322-SuppTable1
